Organism: Homo sapiens
Source: Harmonizome dataset Sanger Dependency Map Cancer Cell Line Proteomics
Set type: cell line
Association: gene-cell line associations by differential expression of genes across cell lines
Measurement: protein expression by mass spectrometry

Higher abundance (98):
NPC1, CHURC1, DRG2, MRPL9, DCUN1D5, SENP3, PES1, TMX3, PC, DDX19A, RNF185, MFN1, RPL7L1, TTC33, RNF169, ME1, GPC1, ZFC3H1, EXOSC6, FTSJ3, ME2, SCARB1, NOC4L, PKHD1, KHK,
UGDH, CC2D1B, DNAAF5, CDH2, SLC39A10, CHLSN, SUPT16H, ARMC8, NOP9, MRPL38, KDM2A, ISG20L2, DNAJC30, IMP4, GSKIP, MRPS18A, EIF3B, TAMM41, NOB1, TUBG1, AUP1, BCAR1, PNO1, ANK2, SUN1,
NEDE, ATAD3B, CTNNBL1, CCPG1, NSA2, MRFAP1, IPO4, UBE2G2, PITRM1, TBL3, DIMT1, LRPPRC, RPL36AL, SSRP1, HPDL, ANKRD13A, POLRMT, PNPT1, RPL27, RPS15, MMP27, PPP1CA, SIRT1, OXA1L, WRAP53,
JAGN1, ATP13A1, RPL18, TTI2, RPS27, GIT2, SNRPD1, CLPX, IMMT, BOP1, DDX47, CHPF, ZFP91, THUMPD3, RFC2, TIMM50, VKORC1L1, GTPBP4, DDX28, TSFM, MYBBP1A, HK2, G6PD

Lower abundance (97):
AAMDC ACBD6 AKR1C2 ALG11 ALG13 ANXA3 APPL1 AVL9 BARHL1 BIRC5 CAAP1 CCNB2 CD74 CDCA7 CDON CDYL CEP104 CLN5 CMC1 CNPY2 COX6A1 CRIPT CUL4A DAXX DOCK6
DOCK8 ERP44 FKBP15 FKBP2 FNTB FOSL2 FOXA1 GIT1 HCFC1 HJURP HOMER3 HOXB1 HSPB8 INIP IQSEC1 ITIH2 KDM5B KLHL7 LGMN METTL14 MGME1 MPHOSPH8 MTFR1 NDRG1 PAM
PANK4 PDZD8 PKP2 PLCD3 PPP1CB PPP1R13L PRCC PRKACA PTPRA RAB12 RAB1B RAB5B RABIF RELL1 RNF113A RNF167 RPE RPRD2 SEC11C SF3B5 SLC25A15 SLC75A1 SMARCA1 SMARCA2 SMC1B
SMC5 SORT1 STXBP2 SUOX SYF2 SZRD1 TAF7 TGS1 TMA7 TMEM9 TMPPE TMX4 TOR4A TREX1 TRMU TXNDC15 UBN1 VPS51 WDR76 WIPF2 XRN2 ZCCHC3

Gene set: NCI-H1792
cell line derived from Non-Small Cell Lung Carcinoma Metastasis (Cell Model Passports, SIDM00771)
Link: https://cellmodelpassports.sanger.ac.uk/passports/SIDM00771
